# pleomorphic xanthoastrocytoma

Organism: Saccharomyces cerevisiae S288C
Source: Alliance of Genome Resources disease annotations
Evidence codes: IMP mutant phenotype; ISS sequence or structural similarity

A low grade glioma that is characterized by pleomorphic and lipidized cells expressing GFAP often surrounded by a reticulin network and eosinophilic granular bodies.

Associated genes (1):
- POL2 (DNA polymerase epsilon catalytic subunit): implicated, IMP PMID:29352080; ISS based on POLE (Hsa) PMID:29352080

Identifier: DOID:4852
Synonyms: Pleomorphic Xantho-astrocytoma; PXA
Parent terms: is a low grade glioma
